Phenotype: L3 arrest
Species: Caenorhabditis elegans
Database: WormBase phenotype annotations
Description: The developmental program of the animals does not continue past the third larval stage (L3).
Identifier: WBPhenotype:0000083
Parent terms: is a late larval arrest; is a L3 larval development variant; is a mid larval arrest

Genes whose perturbation gives this phenotype (17):
- atp-2 (ATP synthase subunit beta, mitochondrial): (allele) WBPaper00024944
- C34E10.10 (rRNA-processing protein UTP23 homolog): (allele) WBPaper00024944
- C34E10.12 (CHCH domain-containing protein;CX9C domain-containing protein): (allele) WBPaper00024944
- cdk-12 (Cyclin-dependent kinase 12): (RNAi) WBPaper00003554
- daf-15 (Raptor N-terminal CASPase-like domain-containing protein): (RNAi) WBPaper00013111
- daf-9 (3-ketosteroid oxygenase;Cytochrome P450): (allele) WBPaper00040979
- ddb-1 (DNA damage-binding protein 1): (RNAi) WBPaper00028868
- ints-6 (VWFA domain-containing protein): (allele) WB:WBVar00250595
- let-363 (Target of rapamycin homolog): (RNAi) WBPaper00006252; (RNAi) WBPaper00013111
- let-504 (NF-kappa-B-activating protein C-terminal domain-containing protein): (allele) WBPaper00040589
- let-52: (allele) WB:WBVar00242274
- let-60 (Ras protein let-60): (allele) WB:WBVar00242269
- let-70 (Ubiquitin-conjugating enzyme E2 2): (RNAi) WBPaper00005337
- nhr-23 (Nuclear hormone receptor family member nhr-23): (RNAi) WBPaper00003081; (RNAi) WBPaper00040375
- ruvb-1 (RuvB-like 1): (allele) WB:WBVar00251619
- trd-1 (Tetratricopeptide repeat-containing protein trd-1): (allele) WB:WBVar00251605
- vhp-1 (Tyrosine-protein phosphatase vhp-1;protein-tyrosine-phosphatase): (RNAi) WBPaper00049830
